Gene set: Ovarian Carcinoma
Species: Homo sapiens
Database: Enrichr library DisGeNET
Set type: genes associated with a disease
Resource: https://www.disgenet.org

Genes (2202):
MARCHF1, MARCHF7, A1CF, AADAC, ABCA1, ABCA2, ABCA4, ABCA8, ABCA9, ABCB1, ABCB4, ABCB6, ABCC1, ABCC2, ABCF2, ABCG2, ABI1, ABL1, ABO, ABRAXAS1, ACACA, ACHE, ACKR3, ACOT7, ACOXL,
ACP3, ACP6, ACRBP, ACTB, ACTBL2, ACTG1, ACTG2, ACTN3, ACTN4, ACVR1, ACVR1C, ACVR2A, AD10, AD12, AD5, ADAM10, ADAM12, ADAM17, ADAM19, ADAMTS1, ADAMTSL4, ADCYAP1R1, ADH1B, ADH4, ADM,
ADRB1, ADRM1, AEBP1, AFDN, AFM, AGFG2, AGO1, AGO2, AGPAT2, AGR2, AGR3, AGT, AGTR1, AHCYL1, AHR, AHSA1, AIFM2, AIMP2, AKAP12, AKAP13, AKAP3, AKIRIN2, AKR1B1, AKR1C1, AKT1,
AKT2, AKT3, ALB, ALCAM, ALDH1A1, ALDH1A2, ALDH2, ALDH5A1, ALK, ALOX12, ALOX15, ALOX5, ALX1, ALX4, AMBP, AMH, AMHR2, ANAPC10, ANGPT1, ANGPT2, ANGPTL2, ANGPTL4, ANIB1, ANK1, ANKLE1,
ANKRD1, ANOS1, ANPEP, ANXA11, ANXA2, ANXA3, ANXA5, ANXA6, APAF1, APC, APC2, APEX1, APOA1, APOA2, APOBEC3B, APOE, APPL1, APRT, AQP1, AQP5, AR, AREG, ARHGAP10, ARHGAP24, ARHGEF7,
ARID1A, ARID3B, ARID4B, ARL11, ARNT, ARR3, ARRB1, ASCC1, ASIP, ASNS, ASPA, ASPM, ASRGL1, ASS1, ATAD5, ATF3, ATG4A, ATG5, ATG9A, ATIC, ATM, ATOX1, ATP11B, ATP2A2, ATP7A,
ATP7B, ATR, ATXN2, AURKA, AURKB, AXIN2, AXL, AZIN2, B2M, BABAM1, BACH1, BACH2, BAD, BAG3, BAGE, BAIAP2L1, BAK1, BAMBI, BAP1, BARD1, BARX2, BAX, BBC3, BCAM, BCAR1,
BCAT1, BCCIP, BCHE, BCL10, BCL2, BCL2L1, BCL2L11, BCL2L12, BCL3, BCL6, BCL9, BDH2, BDNF, BECN1, BEX4, BHLHE22, BID, BIRC2, BIRC3, BIRC5, BIRC7, BLM, BLMH, BLVRB, BMAL1,
BMI1, BMP2, BMP4, BMPR1B, BNC2, BNIP3, BNIP3L, BOD1L1, BRAF, BRAP, BRCA1, BRCA1P1, BRCA2, BRD2, BRD4, BRD7, BRIP1, BRMS1, BRMS1L, BSG, BST2, BTG1, BTG3, BTN3A1, BTN3A2,
BUB1B, BUD31, C12orf75, C1GALT1, C3, CABIN1, CABLES1, CACNB1, CACUL1, CALCA, CALCR, CALM1, CALM2, CALM3, CALML3, CALR, CAMKK2, CAMKMT, CAMP, CAPN2, CARM1, CASC15, CASP10, CASP14, CASP2,
CASP3, CASP8, CASP9, CASR, CAST, CASZ1, CAT, CATSPERZ, CAV1, CAVIN3, CBFB, CBLIF, CBR1, CBS, CCBE1, CCDC54, CCDC80, CCK, CCL19, CCL2, CCL22, CCL25, CCL4, CCL5, CCL7,
CCL8, CCN1, CCN2, CCN3, CCNA2, CCNB1, CCND1, CCND2, CCNE1, CCNE2, CCNG1, CCNG2, CCNY, CCR1, CCR2, CCR7, CCR9, CD163, CD164, CD24, CD247, CD274, CD276, CD28, CD34,
CD3E, CD40, CD40LG, CD44, CD46, CD47, CD53, CD55, CD59, CD63, CD68, CD80, CD82, CD86, CD9, CDC25A, CDC42, CDC7, CDCP1, CDH1, CDH13, CDH6, CDK1, CDK12, CDK14,
CDK2, CDK2AP1, CDK4, CDK5, CDK6, CDK7, CDKN1A, CDKN1B, CDKN1C, CDKN2A, CDKN2B, CDKN2B-AS1, CDKN2D, CDKN3, CDR2, CDT1, CDX2, CEACAM3, CEACAM5, CEACAM7, CELIAC2, CEP55, CERT1, CETN1, CFLAR,
CGA, CGB1, CGB2, CGB3, CGB5, CGB8, CHAC1, CHAF1A, CHD4, CHD5, CHEK1, CHEK2, CHGB, CHI3L1, CHIC1, CHKA, CHMP4C, CHP2, CHPT1, CHRD, CHRM3, CHST11, CHST13, CHST15, CHUK,
CIB1, CIB2, CIP2A, CITED2, CKAP4, CKB, CLCA1, CLDN1, CLDN11, CLDN3, CLDN4, CLDN5, CLDN7, CLEC11A, CLEC7A, CLIC3, CLIP1, CLIP2, CLSPN, CLU, CMTR2, CNKSR1, CNMD, CNTN2, COIL,
COL11A1, COL11A2, COL18A1, COL2A1, COL5A1, COMMD3-BMI1, COMT, CORO1A, COTL1, COX5A, COX8A, CP, CPOX, CPT1A, CRAT, CREB1, CRH, CRHR1, CRHR2, CRIPTO, CRIPTO3, CRISP2, CRISPLD2, CRK, CRKL,
CRNDE, CRYAB, CRYZ, CS, CSAG2, CSAG3, CSE1L, CSF1, CSF1R, CSF2, CSF3, CSF3R, CSH1, CSH2, CSK, CSRP3, CST5, CST6, CT45A1, CT55, CTAG1A, CTAG1B, CTBP2, CTCF, CTCFL,
CTLA4, CTNNB1, CTNND1, CTNND2, CTR9, CTSB, CTSD, CTSL, CTTN, CUL3, CUL4A, CUX1, CUZD1, CX3CR1, CXADR, CXADRP1, CXCL1, CXCL11, CXCL12, CXCL16, CXCL8, CXCR2, CXCR3, CXCR4, CYFIP2,
CYGB, CYP17A1, CYP19A1, CYP1A1, CYP1A2, CYP1B1, CYP24A1, CYP27A1, CYP27B1, CYP2B6, CYP2C8, CYP2D6, CYP2D7, CYP3A4, CYP3A5, CYP4F2, DAB2, DACH1, DAP, DAPK1, DAXX, DCAF1, DCC, DCK, DCLRE1C,
DCN, DCTN6, DDB1, DDB2, DDC, DDIT3, DDIT4, DDR1, DDX1, DESI2, DGCR8, DHDDS, DHDH, DHFR, DIABLO, DIAPH3, DICER1, DIRAS3, DKK1, DKK2, DKK3, DLC1, DLD, DLEU1, DLL4,
DLX1, DLX4, DLX5, DNA2, DNAJA2, DNAJB11, DNAJB6, DNAJC14, DNAJC15, DNER, DNM2, DNMT1, DNMT3A, DNMT3B, DOC2A, DOCK1, DOCK4, DOK2, DPH1, DPP4, DPP8, DPP9, DPYD, DRD2, DROSHA,
DST, DTL, DUSP1, DUSP2, DUSP6, DVL1, DYRK1B, DYRK2, E2F1, E2F2, E2F3, E2F4, E2F5, E2F8, EBAG9, ECE1, EDN1, EDNRA, EEF1A1, EEF1A2, EEF1B2P2, EFEMP1, EFEMP2, EFNA1, EFNA2,
EGF, EGFL6, EGFR, EGR1, EHD2, EHF, EIF3A, EIF4E, EIF4EBP1, EIF5, EIF5A, EIF5A2, EIF6, ELAPOR1, ELAVL1, ELF3, ELF4, ELF5, ELK1, ELN, ELP1, EMD, EMILIN1, EML4, EMSY,
ENG, ENTPD5, EP300, EPAS1, EPB41, EPB41L3, EPCAM, EPHA1, EPHA2, EPHA3, EPHB2, EPHB3, EPHB4, EPHX1, EPO, EPOR, EPS8, ERBB2, ERBB3, ERBB4, ERCC1, ERCC2, ERCC3, ERCC4, ERCC5,
ERCC6, EREG, ERV3-1, ERVK-11, ERVK-12, ERVK-18, ERVK-19, ERVK-2, ERVK-20, ERVK-22, ERVW-1, ESPL1, ESR1, ESR2, ESRRA, ESRRB, ETS1, ETS2, ETV1, ETV4, ETV5, ETV6, EWSR1, EYA2, EZH2,
F2R, F2RL1, F2RL3, F3, F7, FABP4, FADD, FALEC, FAM32A, FANCA, FANCD2, FANCF, FAP, FAS, FASN, FBLN1, FBLN5, FBN1, FBN2, FBN3, FBXO32, FBXW4, FBXW7, FCER1G, FCGR2A,
FCGR3A, FCGRT, FCN2, FCN3, FEN1, FGF1, FGF13, FGF16, FGF18, FGF2, FGF3, FGF4, FGF7, FGF8, FGFBP2, FGFR1, FGFR2, FGFR4, FGFRL1, FHIT, FHL5, FILIP1L, FKBP14, FKBP5, FLT1,
FLT4, FMR1, FN1, FNTB, FOLR1, FOLR2, FOLR3, FOS, FOSB, FOSL1, FOSL2, FOXB1, FOXC2, FOXG1, FOXJ1, FOXL2, FOXM1, FOXO1, FOXO3, FOXP1, FOXP3, FOXQ1, FPR2, FRA16D, FRA6E,
FRA7G, FRA9E, FRAS1, FRAT1, FRS2, FRY, FSD1, FSD1L, FSHR, FST, FSTL1, FUT1, FUT2, G6PC1, GAB2, GABPA, GADD45A, GADL1, GAL, GALNT1, GALNT3, GALNT6, GALT, GAPDH, GAS6,
GAST, GATA2, GATA4, GATA6, GATM, GBGT1, GBP1, GCLC, GCLM, GDE1, GDF15, GDF2, GDNF, GEMIN2, GEN1, GGCT, GGNBP2, GH1, GHRH, GIPC1, GIPC2, GIT1, GJA1, GJA8, GLB1,
GLI1, GLI2, GLIPR1, GMFG, GNA12, GNAI2, GNAS, GNE, GNL3, GNRH1, GNRH2, GNRHR, GOLPH3, GOLPH3L, GORASP1, GP2, GPC3, GPER1, GPI, GPLD1, GPNMB, GPR150, GPR4, GPR55, GRAP2,
GRB7, GREB1, GRHL2, GRN, GRP, GRPR, GSK3B, GSTK1, GSTM1, GSTM2, GSTO2, GSTP1, GSTT1, GTF2H5, GTF2I, GUCY1B1, GZMB, H1-0, H19, H2AX, H2BC15, H4C1, H4C11, H4C12, H4C13,
H4C14, H4C15, H4C16, H4C2, H4C3, H4C4, H4C5, H4C6, H4C8, H4C9, HAGLR, HAS1, HAS2, HAS3, HBA1, HBA2, HBB, HBEGF, HCCS, HDAC1, HDAC10, HDAC11, HDAC2, HDAC3, HDAC4,
HDAC6, HDAC7, HDAC9, HELQ, HES1, HES6, HEY, HGF, HGFAC, HIC1, HIF1A, HIPK2, HK2, HLA-DOA, HLA-DRB1, HLA-DRB4, HLA-E, HLA-G, HLCS, HM13, HMGA1, HMGA2, HMGB1, HMOX1, HNF1B,
HNF4A, HNRNPC, HNRNPDL, HOOK2, HOPX, HORMAD1, HOTAIR, HOXA10, HOXA11, HOXA4, HOXA9, HOXA@, HOXB13, HOXB4, HOXB7, HOXD10, HOXD11, HP, HPGDS, HPN, HPR, HPRT1, HPSE, HRAS, HSD17B1,
HSD17B12, HSD17B13, HSD17B2, HSD17B7, HSF1, HSP90AA1, HSP90B1, HSPA14, HSPA1A, HSPA1B, HSPA4, HSPA5, HSPB1, HSPB2, HSPB3, HSPD1, HSPE1, HTC2, HTRA1, HTRA2, HTRA3, HYAL1, IBSP, ICAM1, ID1,
ID2, ID3, ID4, IDO1, IFFO1, IFI27, IFN1@, IFNA1, IFNA13, IFNA17, IFNA2, IFNB1, IFNG, IGF1, IGF1R, IGF2, IGF2-AS, IGF2BP1, IGF2BP2, IGF2BP3, IGF2R, IGFBP1, IGFBP2, IGFBP3, IGFBP7,
IKBKB, IKBKE, IL10, IL11, IL11RA, IL13, IL13RA2, IL15, IL16, IL17A, IL17C, IL17RB, IL18, IL1A, IL1B, IL1R1, IL1RN, IL2, IL21, IL22, IL23A, IL23R, IL24, IL2RA, IL2RG,
IL33, IL4, IL4R, IL6, IL6R, IL6ST, IL7, IL7R, ILK, IMMP1L, IMMP2L, IMPA1, ING1, ING4, INHA, INHBA, INHBE, INPP4B, INSR, INTS2, IP6K2, IQGAP1, IQGAP2, IRF1, IRF2,
IRS1, IRS2, ISG20, ISYNA1, ITGA2, ITGA4, ITGA5, ITGA8, ITGAE, ITGAM, ITGAV, ITGB1, ITGB3, ITGB4, ITGB5, ITK, ITM2A, JAG1, JAK1, JAK2, JAM3, JARID2, JAZF1, JUN, JUNB,
JUND, KAT2B, KAT5, KCNH1, KCNH2, KCNK1, KCNMA1, KDM1A, KDM3A, KDM4B, KDR, KEAP1, KIF14, KIF22, KIF2C, KIFC1, KISS1, KIT, KITLG, KL, KLF11, KLF2, KLF4, KLF5, KLF6,
KLF8, KLHL1, KLK1, KLK10, KLK11, KLK13, KLK14, KLK15, KLK3, KLK4, KLK5, KLK6, KLK7, KLK8, KLK9, KLRC4-KLRK1, KLRK1, KMT2A, KMT2C, KNG1, KRAS, KRIT1, KRT17, KRT18, KRT5,
KRT8, KRT88P, KRT9, KSR1, KTWS, L1CAM, LAMA3, LAMC2, LAMP1, LAMP3, LAP3, LAPTM4B, LASP1, LATS1, LATS2, LCN2, LCP1, LDHA, LEP, LEPR, LGALS1, LGALS3, LGALS4, LGMN, LGR6,
LHCGR, LIF, LIFR, LIG4, LILRB1, LIMD2, LIN28A, LIN28B, LINC00092, LINC00824, LINC01194, LIPB, LMX1A, LMX1B, LNCR1, LNPEP, LOC100288966, LOC102724560, LOX, LPA, LPAR1, LPAR2, LPAR3, LRIG1, LRP1,
LRP1B, LRPAP1, LRPPRC, LSINCT5, LTB4R2, LTBP1, LTBR, LY75, LYPD4, LZTS1, MACC1, MACROD1, MAD1L1, MAD2L1, MAEL, MAFD2, MAGEA1, MAGEA3, MAGED2, MAGED4, MAGED4B, MAL, MAP2K1, MAP2K2, MAP2K4,
MAP2K6, MAP2K7, MAP3K1, MAP3K11, MAP3K3, MAP3K4, MAP3K5, MAP3K7, MAP3K8, MAP6, MAPK1, MAPK10, MAPK14, MAPK3, MAPK8, MAPK8IP2, MAPK9, MAPT, MARCKSL1, MASP2, MAVS, MBD2, MBD4, MCAM, MCL1,
MCPH1, MDC1, MDK, MDM2, MDM4, MECOM, MED1, MED13, MEFV, MEG3, MEOX1, MEST, MET, MFAP5, MGAT3, MGMT, MIB1, MICA, MICALL2, MID2, MIF, MIR100, MIR106A, MIR106B, MIR10B,
MIR1207, MIR1246, MIR125A, MIR1307, MIR130A, MIR130B, MIR133B, MIR134, MIR135B, MIR141, MIR144, MIR145, MIR146A, MIR147B, MIR148B, MIR150, MIR152, MIR155, MIR15A, MIR17, MIR181A2, MIR182, MIR183, MIR185, MIR186,
MIR187, MIR191, MIR193A, MIR193B, MIR197, MIR199A1, MIR199A2, MIR199B, MIR19A, MIR200A, MIR200B, MIR200C, MIR203A, MIR205, MIR20A, MIR21, MIR210, MIR211, MIR212, MIR214, MIR216B, MIR22, MIR221, MIR222, MIR223,
MIR23B, MIR25, MIR27A, MIR27B, MIR299, MIR29A, MIR29B1, MIR29B2, MIR301A, MIR302B, MIR3064, MIR30A, MIR30C2, MIR30D, MIR30E, MIR31, MIR320A, MIR335, MIR338, MIR339, MIR340, MIR34A, MIR34B, MIR34C, MIR369,
MIR370, MIR372, MIR373, MIR374A, MIR376C, MIR378A, MIR381, MIR382, MIR410, MIR429, MIR433, MIR449A, MIR485, MIR486-1, MIR490, MIR491, MIR492, MIR497, MIR506, MIR532, MIR543, MIR572, MIR591, MIR613, MIR622,
MIR629, MIR630, MIR634, MIR640, MIR645, MIR655, MIR708, MIR718, MIR761, MIR873, MIR93, MIR98, MIRLET7A2, MIRLET7A3, MIRLET7B, MIRLET7E, MIRLET7I, MKI67, MKS1, MLH1, MLLT10, MLLT11, MLRL, MMP1, MMP10,
MMP13, MMP14, MMP19, MMP2, MMP3, MMP7, MMP9, MMRN1, MNX1-AS1, MOAP1, MOS, MPG, MPO, MPRIP, MRC1, MRE11, MRPL23, MRTFA, MSC, MSH2, MSH3, MSH5, MSH6, MSI1, MSLN,
MSMB, MSN, MST1R, MSX2, MT-CO1, MT-CO2, MT-CYB, MT2A, MTA1, MTA3, MTDH, MTG1, MTHFD1, MTHFR, MTOR, MTSS1, MTUS1, MTX1, MUC1, MUC13, MUC16, MUC2, MUC20, MUC4, MUC5AC,
MUC6, MVD, MVP, MXD1, MXI1, MYC, MYCL, MYCN, MYD88, MYH2, MYH6, MYLK3, MYO18B, MYO6, MYOD1, NACC1, NAMPT, NANOG, NAPSA, NAT2, NBN, NBR1, NBR2, NCOA3, NCOA4,
NDC80, NDN, NDUFS4, NDUFS7, NECTIN2, NECTIN4, NEDD4L, NEDD8, NEDD9, NEFH, NEIL2, NEK10, NEK11, NEK2, NELL1, NELL2, NES, NEU1, NEU3, NEURL1, NEUROD1, NF1, NFATC1, NFE2L2, NFKB1,
NFKBIA, NFKBIB, NGF, NGFR, NHERF1, NHERF2, NISCH, NKD1, NKX2-1, NLK, NLRP2, NME1, NME1-NME2, NME2, NMI, NOC2L, NOLC1, NOS1, NOS2, NOS3, NOTCH1, NOTCH2, NOTCH3, NOTCH4, NPEPPS,
NQO1, NQO2, NR1D1, NR1H2, NR1I2, NR1I3, NR2C2, NR2F2, NR3C1, NR5A1, NRAS, NRG1, NRIP1, NRP1, NSF, NT5E, NTN1, NTRK1, NTRK2, NTRK3, NUAK2, NUCKS1, NUDCD1, NUP107, NXPH2,
OAZ1, OBP2A, OCA2, OGFR, OGG1, OGT, OLFM4, OPCML, OPN1LW, OPRPN, ORAI1, OSM, OSR1, OVCA2, OXT, OXTR, PADI4, PAEP, PAF1, PAG1, PAGR1, PAK1, PAK2, PAK4, PALB2,
PALM2AKAP2, PAPPA, PAQR5, PAQR7, PARK7, PARP1, PARP4, PAWR, PAX1, PAX2, PAX8, PBX1, PCBP1, PCBP4, PCLAF, PCM1, PCNA, PCOS1, PCSK6, PDC, PDCD1, PDCD4, PDCD6, PDGFA, PDGFRA,
PDGFRB, PDIA3, PDIK1L, PDLIM2, PDPN, PDXP, PDZK1IP1, PDZRN3, PEA15, PEBP1, PECAM1, PEG3, PELP1, PES1, PF4, PFKFB4, PFN1, PGBD3, PGF, PGK1, PGR, PGRMC1, PHB1, PHF13, PHF20,
PHGDH, PIAS4, PIGF, PIK3C3, PIK3CA, PIK3CB, PIK3CD, PIK3CG, PIK3R1, PIK3R2, PIK3R3, PIK3R4, PIM1, PIM2, PITX2, PIWIL1, PIWIL4, PKM, PKN1, PLA2G1B, PLA2G2A, PLA2G4A, PLA2G6, PLAAT3, PLAAT4,
PLAC1, PLAG1, PLAGL1, PLAT, PLAU, PLAUR, PLCB3, PLD2, PLEKHM1, PLG, PLK1, PLK2, PLK3, PLPP3, PLRG1, PLSCR1, PLXNB1, PMAIP1, PMEPA1, PML, PMS1, PMS2, PNKD, PNO1, PNPLA2,
POLD1, POLD2, POLDIP2, POLE, POLG, POLH, POLQ, POMC, PON1, POTED, POTEF, POTEKP, POTEM, POU5F1, PPA1, PPARA, PPARD, PPARG, PPAT, PPM1D, PPP1R12A, PPP1R13L, PPP1R15A, PPP1R1A, PPP1R2C,
PPP2R1A, PPP2R1B, PPP3CA, PPP4R3A, PPT1, PR@, PRB2, PRDX2, PRH1, PRH2, PRKAA1, PRKAA2, PRKAB1, PRKAR1A, PRKCA, PRKCI, PRKG1, PRKN, PRL, PRLR, PROCR, PROK1, PROM1, PROS1, PRP4K,
PRPF31, PRPF4, PRRT2, PRSS1, PRSS22, PRSS3, PRSS55, PRSS8, PRTFDC1, PSAT1, PSD3, PSD4, PSEN1, PSG2, PSIP1, PSMC3IP, PSMD9, PSMG1, PTAFR, PTBP1, PTBP2, PTCH1, PTEN, PTGDS, PTGS1,
PTGS2, PTHLH, PTK2, PTK6, PTN, PTP4A1, PTP4A2, PTP4A3, PTPA, PTPN1, PTPN12, PTPN3, PTPN6, PTPRC, PTPRU, PTPRZ1, PTTG1, PVT1, PWAR1, PWAR4, PXN, PYCARD, QRSL1, RAB22A, RAB25,
RAB31, RAB35, RAB3GAP1, RAB3GAP2, RAB5A, RABGEF1, RAC1, RAC2, RAD21, RAD50, RAD51, RAD51B, RAD51C, RAD51D, RAD52, RAD54L, RAF1, RAG2, RAI14, RALBP1, RALY, RAP1A, RAP1B, RAPGEF1, RARA,
RARB, RARG, RASA1, RASAL2, RASSF1, RASSF7, RB1, RBBP8, RBFOX2, RBL2, RBM38, RBM45, RBMS3, RBP1, RBPJ, RBX1, RDX, RECK, RECQL, REEP5, REG1A, REG4, RELA, REST, RETN,
REV1, RGPD2, RGS10, RGS17, RGS2, RGS5, RHBDF2, RHOA, RHOB, RHOC, RIGI, RIMS2, RIPK1, RIPK3, RNASE3, RNASEK, RNASET2, RNF19A, RNF31, RNF43, RNF8, RNU2-1, ROCK1, ROPN1L, ROR1,
ROR2, ROS1, RPE65, RPL22L1, RPL39L, RPS6KA1, RPS6KA2, RPS6KA3, RPS6KB1, RPSA, RRAD, RRAS2, RRM2, RSF1, RSPO1, RUNX1, RUNX1T1, RUNX2, RUNX3, RUVBL1, RYK, S100A1, S100A10, S100A11, S100A14,
S100A4, S100A6, S100A7, SAI1, SALL2, SALL4, SART3, SAT1, SCAF1, SCAF11, SCARA3, SCD, SCFV, SCG5, SCGB1A1, SCGB2A1, SCGB2A2, SCN1A, SDC1, SDF4, SEA, SELE, SELENBP1, SEM1, SEMA3B,
SEMA4D, SEMA6A, SEMG1, SEN6A, SENP1, SERBP1, SERPINA3, SERPINA5, SERPINA6, SERPINB2, SERPINB3, SERPINB5, SERPINE1, SERPINF1, SERTAD1, SESN2, SETD2, SFRP1, SFRP4, SFRP5, SGK1, SGSM3, SGTA, SH2B3, SH2D4B,
SHBG, SHMT1, SIK1, SIK2, SIK3, SIM2, SIRPA, SIRT1, SIRT2, SIX1, SKAP1, SKP2, SLC12A9, SLC16A11, SLC22A2, SLC22A3, SLC25A3, SLC25A37, SLC2A1, SLC2A4, SLC31A1, SLC31A2, SLC35A4, SLC3A2, SLC4A11,
SLC52A1, SLC52A2, SLC5A5, SLC6A10P, SLC7A1, SLC8B1, SLC9A9, SLCO1B1, SLCO1B3, SLCO4A1, SLCO6A1, SLPI, SLX4, SMAD1, SMAD2, SMAD3, SMAD4, SMAD6, SMAD7, SMARCA4, SMARCB1, SMARCE1, SMC3, SMN1, SMN2,
SMR3B, SMUG1, SNAI1, SNAI2, SNCAIP, SNCAIP-AS3, SNCG, SNRPD1, SOAT1, SOCS1, SOCS2, SOD2, SOHLH2, SOS1, SOX1, SOX11, SOX2, SOX3, SOX6, SOX7, SOX9, SP1, SPA17, SPAG9, SPARC,
SPARCL1, SPDEF, SPG7, SPHK1, SPIN1, SPINK1, SPINK13, SPINT1, SPINT2, SPMAP2, SPON1, SPP1, SPPL3, SPRY1, SPRY4, SPRY4-IT1, SPZ1, SQSTM1, SRA1, SRC, SRD5A2, SREBF2, SRI, SRPK1, SRRM2,
SRSF3, SST, ST14, ST3GAL1, ST3GAL5, ST3GAL6, ST6GAL1, ST8, STAG1, STAR, STAT1, STAT3, STAT5A, STAT5B, STC1, STC2, STEAP1, STIL, STIM1, STIP1, STK11, STMN1, STMN3, STS, STUB1,
SULF1, SULT1E1, SUPT20H, SWAP70, SYCE1L, SYK, SYNE1, SYT1, TAB1, TAB3, TACSTD2, TAFAZZIN, TAM, TARS1, TARS2, TARS3, TAT, TBC1D8, TBC1D9, TBCA, TCEAL7, TCF21, TCF3, TCF4, TCF7L2,
TCHP, TEAD1, TEK, TEP1, TERF2IP, TERT, TES, TET1, TET3, TFAM, TFAP2A, TFPI2, TFRC, TGFA, TGFB1, TGFB3, TGFBI, TGFBR1, TGFBR2, TGFBR3, TGM2, THBD, THBS1, THBS2, THEMIS2,
THOC1, THRA, TICAM2, TIE1, TIMM8A, TIMP1, TIMP2, TIMP3, TIPARP, TKT, TLR1, TLR2, TLR4, TLR9, TLX2, TM7SF2, TMED7, TMED7-TICAM2, TMEM158, TMEM97, TMPRSS3, TMPRSS4, TMSB10, TNF, TNFRSF10A,
TNFRSF10B, TNFRSF1A, TNFRSF21, TNFRSF6B, TNFRSF9, TNFSF10, TNFSF15, TNFSF9, TNS4, TNXB, TOP2A, TOPBP1, TOR2A, TOX3, TP53, TP53BP1, TP63, TP73, TPD52, TRA, TRB, TRBC1, TRBV16, TRBV20OR9-2, TRGV3,
TRIM13, TRIM27, TRIM28, TRIM42, TRIM56, TRIP10, TRIT1, TRPC1, TRPC3, TRPC6, TRPV6, TSC1, TSC2, TSC22D3, TSG101, TSPO, TTC28, TTLL5, TUBA1C, TUBB, TUBB3, TUBB4B, TUSC3, TWIST1, TWIST2,
TWNK, TWSG1, TXN, TYMP, TYMS, TYR, TYRO3, UBASH3B, UBE2C, UBE2I, UBE2N, UBL4B, UBR5, UCA1, UCHL1, UCN, UHRF1, UIMC1, ULBP1, UPP1, UPRT, UQCRFS1, URI1, USP15, USP36,
USP7, UVRAG, VASH1, VASH2, VAV3, VCAM1, VCAN, VCP, VDR, VEGFA, VEGFB, VEGFC, VEPH1, VGF, VGLL3, VHL, VIM, VMP1, VPS37A, VPS51, VTCN1, VTN, VWA1, WASF1, WASF3,
WDFY2, WDTC1, WFDC2, WLS, WNK1, WNT3A, WNT4, WNT5A, WNT7A, WT1, WT1-AS, WWOX, WWP2, WWTR1, XBP1, XCL1, XCL2, XCR1, XDH, XIAP, XPA, XPC, XPO1, XRCC1, XRCC2,
XRCC3, XRCC6P5, YAP1, YBX1, YEATS4, YES1, YY1, YY1AP1, ZACN, ZBTB16, ZBTB7A, ZC4H2, ZEB1, ZEB2, ZFAS1, ZIC1, ZMYND10, ZNF217, ZNF23, ZNF300P1, ZNF318, ZNF350, ZNF365, ZNF385B, ZNF398,
ZNF93, ZNRD2
